GO0060259 regulation of feeding behavior
Homo sapiens, miEAA, miRWalk GO mature

microRNAs (1):
- hsa-miR-335-5p
